# mir718

Organism: Homo sapiens
Source: Harmonizome dataset GeneRIF Biological Term Annotations
Set type: biological term
Association: gene-biological term associations from literature-supported statements describing functions of genes
Measurement: association by literature curation

microRNA 718. microRNAs (miRNAs) are short (20-24 nt) non-coding RNAs that are involved in post-transcriptional regulation of gene expression in multicellular organisms by affecting both the stability and translation of mRNAs. miRNAs are transcribed by RNA polymerase II as part of capped and polyadenylated primary transcripts (pri-miRNAs) that can be either protein-coding or non-coding. The primary transcript is cleaved by the Drosha ribonuclease III enzyme to produce an approximately 70-nt stem-loop precursor miRNA (pre-miRNA), which is further cleaved by the cytoplasmic Dicer ribonuclease to generate the mature miRNA and antisense miRNA star (miRNA*) products. The mature miRNA is incorporated into a RNA-induced silencing complex (RISC), which recognizes target mRNAs through imperfect base pairing with the miRNA and most commonly results in translational inhibition or destabilization of the target mRNA. The RefSeq represents the predicted microRNA stem-loop. [provided by RefSeq, Sep 2009] (NCBI Entrez Gene Database, 100313781)

Genes (2):
MIR718 VEGFA
